Organism: Xenopus tropicalis
Source: Xenbase phenotype annotations

Genes whose perturbation gives this phenotype (1):
- pax9 (paired box 9): CRISPR PMID:32813698

Phenotype: abnormal pharyngeal arch morphology
Any unspecified morphological anomaly of the pharyngeal arch, such as, for example, abnormal shape or colour.
Identifier: XPO:0102223
Synonyms: abnormal morphology of pharyngeal arch
